Organism: Homo sapiens
Source: Orphanet rare diseases and associated genes

Associated genes (1):
- BRAF (B-Raf proto-oncogene, serine/threonine kinase): disease-causing somatic mutation(s), PMID:21663470 PMID:24241536

Disease: Classic hairy cell leukemia
A rare, slowly progressive, chronic leukemia characterized by presence of abnormal B-lymphocytes (medium sized with abundant irregular pale cytoplasm, hair-like cytoplasmic projections/ruffled cytoplasmic border, a round or bean-shaped nucleus and absent nucleoli) in the blood or bone marrow, spleen and peripheral blood pancytopenia, notable monocytopenia, and marked susceptibility to infection. The characteristic immunophenotype is CD11c+, CD25+, CD103+ and CD123+ with a BRAF mutation in most cases.
Identifier: ORPHA:58017
Parent terms: is a Indolent B-cell non-Hodgkin lymphoma
